Disease: progressive leukoencephalopathy with ovarian failure
Species: Caenorhabditis elegans
Database: Alliance of Genome Resources disease annotations
Description: An leukodystrophy characterized by loss of motor and cognitive skills, usually with onset in young adulthood, that has material basis in compound heterozygous mutation in the AARS2 gene on chromosome 6p21.
Identifier: DOID:0070396
Synonyms: LKENP
Parent terms: is a autosomal recessive disease; is a leukodystrophy; is a ovarian disease; is a Leukoencephalopathies
Evidence codes: IEA electronic annotation

Associated genes (1):
- aars-1 (Alanine--tRNA ligase, mitochondrial): implicated via orthology, IEA based on AARS2 (Hsa)
